Organism: Homo sapiens
Source: DisGeNET, all sources
Class: Disease or Syndrome

Score below 0.1, mostly text-mined (14):
- PTH (parathyroid hormone)
- CASR (calcium sensing receptor)
- VDR (vitamin D receptor)
- CCND1 (cyclin D1)
- AP2S1 (adaptor related protein complex 2 subunit sigma 1)
- CTNNB1 (catenin beta 1)
- GNAS (GNAS complex locus)
- HIC1 (HIC ZBTB transcriptional repressor 1)
- HPT (hypoparathyroidism)
- LRP5 (LDL receptor related protein 5)
- MEN1 (menin 1)
- PHEX (phosphate regulating endopeptidase X-linked)
- PTHLH (parathyroid hormone like hormone)
- CDC73 (cell division cycle 73)

Disease: hyperparathyroid
UMLS: C0745106
